Organism: Homo sapiens
Source: miEAA, NPInter mature

microRNAs (8):
hsa-miR-296-3p hsa-miR-877-3p hsa-miR-5590-3p hsa-miR-212-5p hsa-miR-340-5p hsa-miR-142-3p hsa-miR-132-3p hsa-miR-652-3p

microRNA set: RP11-640M9.2
